epidermolysis bullosa dystrophica
Mus musculus, Alliance of Genome Resources disease annotations

An epidermolysis bullosa that is characterized by formation of recurrent blisters secondary to minor trauma in the skin and mucosa, especially in the hands, feet, knees, and elbows, and has material basis in mutation in COL7A1 gene, which encodes a protein that assists assembly of type VII collagen.

Identifier: DOID:4959
Synonyms: dystrophic epidermolysis bullosa; dystrophic epidermolysis bullosas; EBR1; RDEB
Parent terms: is a epidermolysis bullosa; is a collagen disease
Child terms with annotated genes: recessive dystrophic epidermolysis bullosa (2); autosomal dominant dystrophic epidermolysis bullosa (1); pretibial dystrophic epidermolysis bullosa (1); transient bullous dermolysis of the newborn (1)
Evidence codes: IEA electronic annotation

Associated genes (4):
- Col7a1 (collagen, type VII, alpha 1): implicated via orthology, IEA based on COL7A1 (Hsa)
- Igfbp3 (insulin-like growth factor binding protein 3): marker via orthology, IEA based on IGFBP3 (Hsa)
- Mmp1a (matrix metallopeptidase 1a (interstitial collagenase)): implicated via orthology, IEA based on MMP1 (Hsa)
- Mmp1b (matrix metallopeptidase 1b (interstitial collagenase)): implicated via orthology, IEA based on MMP1 (Hsa)

Further genes annotated to more specific terms (1):
Grip1
